# peptidyl-L-cysteine S-palmitoylation

Organism: Homo sapiens
Source: Harmonizome dataset GO Biological Process Annotations 2023
Set type: biological process
Association: gene-biological process associations from curated gene annotations
Measurement: association by literature curation

The covalent attachment of a palmitoyl group to a sulfur (S) atom within a cysteine residue to form peptidyl-S-palmitoyl-L-cysteine. (Gene Ontology, GO_0018230)

Genes (23):
CLIP3, GOLGA7, GOLGA7B, ZDHHC1, ZDHHC11, ZDHHC11B, ZDHHC12, ZDHHC14, ZDHHC15, ZDHHC18, ZDHHC19, ZDHHC2, ZDHHC20, ZDHHC21, ZDHHC22, ZDHHC23, ZDHHC24, ZDHHC3, ZDHHC4, ZDHHC6, ZDHHC7, ZDHHC8, ZDHHC9

Link: http://amigo.geneontology.org/amigo/term/GO_0018230
